Gene set: MRPL44
Species: Homo sapiens
Database: Enrichr library huMAP
Set type: proteins that physically interact with the named protein or belong to its complex
Resource: http://proteincomplexes.org/

Genes (45):
MRPL12, MRPL22, MRPL9, MRPL35, MRPL16, MRPL15, MRPL24, MRPL53, MRPL27, MRPL32, MRPL37, MRPL30, MRPL11, MRPL19, MRPL4, MRPL46, MRPL41, MRPL43, MRPL2, MRPL58, MRPL50, MRPL23, MRPL39, MRPL18, MRPL28,
MRPS18A, MRPL3, MRPL20, MRPL10, MRPL55, MRPL38, MRPL17, MTERF3, MRPL40, MRPL51, MRPL14, GADD45GIP1, MRPL13, MRPL34, MRPL57, NGRN, MRPL21, MRPL48, MRPL54, MRPL47
